Transcription factor: PURA (purine rich element binding protein A)
Species: Homo sapiens
Database: ChEA3, ARCHS4 co-expression library
Content: the 300 genes whose expression follows the factor's most closely across public RNA-seq samples

Co-expressed genes (300):
SLC39A10, ABCG2, AKAP11, TMOD2, KCNA2, MTURN, MAP1A, SV2B, PSD3, NAPB, CADM2, DYRK2, RBFOX1, PREPL, GABRA4, LONRF2, IDS, RAPGEF5, CAMK2N1, DNAJC6, ATP9A, GRIN2B, AK5, GRIN2A, ATRNL1,
HIPK2, KCNMA1, GPR158, GUCY1A2, PLCB1, PPP2R2C, CALM1, MOBP, ST8SIA3, RAPGEF4, PEX5L, ATP1B1, CREG2, RIMS1, SCN2A, ANK2, FRMPD4, MYO5A, ATP8A1, KIAA1549L, SLC8A1, CAMK2A, BLTP1, ARHGEF12, PPP3CA,
SYN2, CNKSR2, FRRS1L, ADAM22, STXBP5L, GNAO1, PCLO, SYNE1, BMPR2, MAN1A2, SHC3, CAMK2B, YWHAG, SPTBN1, RGS7BP, MBP, ROCK2, ZNF483, WDFY3, PNMA2, DIRAS2, SECISBP2L, DOCK3, LMBRD2, PPP3R1,
NAP1L2, ATP2B3, SLC4A10, KCTD16, ZNF365, KIF5A, UNC80, SNAP91, TPPP, RAB3C, IGIP, SLC2A13, NFIC, REPS2, SCN8A, DST, DLG2, ARHGAP32, HPCAL4, GRM5, GAS7, SNAP25, BSN, KCNJ9, SLC12A5,
LRP1B, SAMD12, UBR3, TTLL7, PRKCB, ATP2B2, PHF24, GABRB2, DNM3, UNC13A, PRUNE2, SLC6A17, SLC1A2, BCAP29, FUT9, PJA2, KCNB1, SULT4A1, ARFGEF3, STX1B, KCNA1, ANKRD17, CLVS2, MT-ND6, MICU3,
CPEB3, ARHGAP21, CAMSAP2, GABBR2, DLGAP1, SYT1, CHN1, ADCY1, MBNL2, RAB6B, ZNF354C, KIAA0513, YIPF4, NDRG4, SCN2B, PNMA8B, DOCK9, AKT3, ARHGAP5, DNM1, TRIM2, VPS13D, CNTN1, FGF1, NPTN,
RASGRF2, MRTFB, FBXL17, UNC13C, SPARCL1, MACF1, PKP4, RTN4, ANK3, KIF1B, GABRA1, KCNQ5, MYCBP2, CLCN4, EPB41L1, DGKH, RASGRF1, VAMP2, MTND1P26, GABRG1, FAIM2, HSPA12A, NFIX, PPP1R9A, MAP2,
NCS1, PRKACB, LNPEP, SPTAN1, PACSIN1, BCL2L2, PAFAH1B1, GABBR1, OLFM1, ANO3, PHYHIP, RYR2, SLC24A2, NGEF, LYNX1, SHTN1, SNPH, HCN1, KALRN, CPLX2, BCAS1, SORT1, PPP3CB, NALCN, STXBP1,
PEG3, ETNK1, DPP6, CHL1, PPFIA2, CDR1, ATP2B1, BEND6, CADPS2, AJAP1, CBX6, SYN1, RIMS2, AGAP2, ZMAT3, CAMTA1, STXBP5, GRIN1, ARHGEF9, NCDN, SYT16, NTRK3, OXR1, KCNS2, DGKB,
SYT7, GABRG2, BDP1, HIVEP2, AAK1, KNDC1, LGI3, SEPTIN8, NCKAP1, GLS, NMNAT2, APC, ENDOD1, SLC7A14, RPH3A, ASH1L, HS6ST3, MEF2C, VSNL1, TCEAL6, PDE4DIP, STEAP2, DGKI, PPM1L, SOWAHA,
PIK3R1, NSF, KIF1A, QKI, ACSL6, MYO9A, SESN3, NFAT5, DLG4, GABRD, NDFIP1, CDC42BPA, DYNC1I1, EFR3A, MAP7D2, SGIP1, KCNJ2, RGS4, ASPNAT, PITPNM3, B3GAT1, DDN, CPE, THRB, TLN2,
PAQR6, SCN4B, HPCA, ZBTB4, SH3GL2, ZNF790, WNK1, AKAP6, HECTD4, C1QL3, SYNJ1, EPS15, SMARCA2, SLK, NLK, HERC1, SYP, KCNT1, FMNL2, SEC62, PCDH9, SASH1, SRCIN1, PTK2, ADGRL1
